Regulon: RVE1 binding targets (part 3 of 3)
Species: Arabidopsis thaliana
Database: Plant Cistrome DAP-seq (O'Malley et al. 2016)
Family: MYBrelated
Product: Homeodomain-like superfamily protein
GEO sample: GSM1925529
Assay: DAP-seq on native, methylated leaf genomic DNA
Peaks: 26136
Target rule: peak summit from 1,000 bp upstream to 200 bp downstream of the gene start

Genes with a peak near their start, continued:
HTB9, AT2G29310, INT2, AT4G13780, ALD1, AT5G49665, AT5G62030, GLTP3, AT1G60060, AT3G61118, AT5G58420, c-NAD-MDH2, AT1G30730, EPR1, AT5G26250, AT5G66567, CYP702A6, EIL2, MYB92, NAC028, AT2G29800, AT2G03410, AT5G54410, ADF10, AT3G10240,
DWA2, TPS8, AT3G12040, AT1G64420, CF9, RAB7A, AT3G29060, AT5G22150, AT3G17120, DUR3, CDC48C, AT2G45850, AT5G46310, AT3G21910, AT2G18360, AT4G19430, AT3G25030, AT2G37362, MYB28, AT5G61970, AT4G04315, AT3G07320, AT5G16730, AT2G24030, AT2G39040,
AT5G37420, AT2G16980, AT2G11851, AT1G77100, MYB107, PUM15, LCR20, AT5G46260, MIR169j, AT3G59120, GPAT2, STOP1, AT3G01015, WRKY29, NADK1, AGL42, CYP77A9, VGD1, AT4G22990, AT2G41415, CML37, AT3G29791, AT3G16190, AT2G03913, AT3G01313,
MYB82, AT1G53233, AT5G64690, AT4G20200, AT3G53840, AT3G12710, CASP1, AT5G66720, mMDH1, AT5G13500, AT2G32110, AT4G05370, RBP47B, AT5G39980, DRB2, ALL1, PLS, BAM1, AT5G22090, BRC1, SNAP33, MYB118, TRM10, ATL2, AT1G61600,
XTH7, AT1G16500, AT1G28190, ARFB1B, PEN3, AT4G10820, AT5G57410, AT1G74510, NAPRT2, RD28, MIR865, GLYI7, MOR1, SCPL13, AT4G13060, AT2G12475, AT1G22120, AT1G76450, MIR775, LACS2, AT4G17100, AT1G22750, AT4G22666, AT5G02950, AT1G02150,
AT1G34844, GRP16, LCR35, AT1G58120, AT1G47540, AT5G38310, RAC10, HSD5, AT5G55650, AT3G23620, UBP13, TAS1C, BZO2H3, AT4G24530, TLP1, AT1G22110, WCRKC1, PLC2, AT1G48430, MIR776, AT3G11920, EDA34, UNE2, SHR, HSFB3,
UBP2, HCF243, CDPMEK, UVI4-LIKE, AT3G54580, AT1G56610, AT1G36150, AT1G67390, AT1G36622, AT5G13100, AT5G38197, UGT84A3, AT1G06360, HA3, DDF1, AT5G15980, AT4G17900, AT3G61290, AT1G28375, CHX21, emb1138, AtPOT1b, MYB22, PP2-B2, AT1G52860,
LHCB4.2, FUT3, AT3G59080, CAX1, AT4G32190, AT4G15990, AT3G08880, NAC063, AT5G17470, AT5G66560, AT2G20420, Tic20-V, AT2G14835, AT1G64870, AT1G64150, TTN8, AT1G32650, AT2G38570, APRL6, AT5G23640, AT5G51500, AT3G60700, HAF01, OVA1, AT5G66564,
AT1G71140, AT2G46600, AT5G51560, NRAMP3, AT1G25240, PRXR1, AT5G25625, SPL14, ATGA2OX1, AT1G42960, AT3G17560, TAA1, AT3G10970, AT3G12510, VIM5, AT1G65920, NG1, AT3G26240, TPS21, AT1G52710, MPK16, AT5G03490, AT4G20210, CHR1, MYB122,
PHS2, BCS1, AT4G26650, AT1G28930, PRP2, AT3G17140, ATCHX5, AT3G15830, CRN, GUS1, AT4G15650, AT3G07950, AT3G26460, WNK7, WRKY48, CYP707A2, AT1G11620, AT5G45450, DFC, AT2G05635, ATG8B, ENODL6, ESR1, AT2G14846, TCP5,
PBP1, MLO1, PDK1, EXL5, AT2G32820, WRKY12, SAP7, AT5G28885, AT1G50050, AT3G59340, Y14, AT2G04046, AT2G36630, AT1G61730, AT2G01250, AT3G59490, AT3G23480, MYBR1, SYP21, AT1G72855, CYP707A1, RBOHB, HIS1-3, AT2G24755, AT1G72620,
AT5G45120, ADNT1, AT5G23840, BFT, VDAC3, MEE31, AT4G33467, MYR2, bHLH34, AT5G62910, AT4G12760, FRS1, AT2G47390, AT5G33421, AT5G50420, GRF2, AT1G22250, HCF153, AT3G28640, AT2G30530, CKB1, ETFALPHA, scpl29, GSO2, AT2G23970,
LCR8, AT3G28260, AT5G57655, AT3G62499, NF-YC4, AT1G79470, AT5G27330, AT1G17500, SPPL4, FER4, AT1G14600, MIR167d, AT5G53910, LKP2, AT3G23650, AT3G08762, CYP71B7, EMB2016, AT1G04280, AT5G03250, AT2G19880, AT1G64190, AT5G62360, FRB1, PLA2A,
GYRB3, 5PTASE11, MEE9, GrxC5, AT5G26260, AT3G11395, AOX1A, LSM3B, AT1G47670, LCD1, PDK, VTC2, ZIP5, RHA2A, CXE17, AT5G10695, ASL1, AT5G02210, AT1G06590, AT1G54575, CCD8, AT3G23605, AT1G10530, AT4G37210, LPPbeta,
AT4G22235, AT3G25290, ZPR2, AT5G10070, AT4G34950, AT1G62305, AT1G06149, PUM8, AT2G15340, DGK6, AT1G15590, AT4G35430, AT4G33625, PrfB3, APD1, AT5G02530, HTR12, MIF3, GDPD5, AT1G02290, AT1G11925, ABCB28, AT5G24260, RGF8, RBP1,
TGA3, AT1G58310, AT1G27110, EMB2107, ACBP2, PROT1, SESA1, AT3G14200, MIR166g, AGL51, NBR1, LDA, AT2G42365, AT5G12270, CYCA2;3, AT5G45275, AT2G36220, AT5G42567, AT2G02400, AT5G51470, AT1G73630, AT2G18140, AT3G04140, AT5G17070, AT4G18850,
AT1G49960, AT3G49150, AFP2, AT3G04330, AT4G17718, AT5G55750, AT4G26390, AT4G03150, FP6, AT4G13030, CLE6, SNRK2.2, AT5G52670, AT2G04100, AT1G67025, RER1B, SHI, AT4G30940, IAA5, AT5G36230, CRK32, NAI2, AT4G04580, REF6, AT5G23460,
LSM1A, AT5G09755, MIR416, AT1G77020, AT3G23760, UMAMIT10, MLP329, AT3G02120, AGL26, AT2G01160, AT2G21920, AT4G32230, KNAT4, AT5G22140, IQD5, AT4G05380, RALFL29, PDE338, MEB2, AT2G47880, AT4G12820, PYL6, AT4G20840, PUB26, AT2G16505,
AT4G15690, AT4G14720, BGAL1, AT5G38510, AT5G45700, AT4G00420, SUVH1, ABCC1, LAG13, AT4G23882, PAP20, PPD1, AT2G23945, AT5G09443, AT5G48140, AT4G19630, AT1G44125, CXXS1, AT4G30030, ROPGEF1, YUC11, AT3G14240, AT5G11940, PAC1, AT3G15410,
EDL2, AT2G23060, AT4G12070, SCRL12, XYL1, MIR319c, OPT8, WRKY31, AT3G05080, AT5G65610, PI-4KBETA2, CRK19, AT3G02100, AT4G12230, CYP97A3, HMA2, AT2G02410, GNC, AT3G27390, AT4G37480, AT1G13448, AT1G63430, AT1G63830, LHT2, WNK5,
AT3G16660, COX19-2, AT5G19350, AT1G05970, TBL3, GASA4, AT1G70150, AT4G00920, AT4G38370, AT3G52800, LRX2, AT1G62220, BOR1, AT1G60900, ROD1, AT3G24870, AT1G79630, AT1G43680, AT5G50940, AT-HSFB2B, ACA8, SNC4, AGP9, AT4G30090, AT2G15670,
LEA18, PRP39-2, GPX1, FTRA1, LCR30, ATCRT1, TKPR2, FAB1B, CHX26, SPPA, U2AF35B, RHB1A, AT5G04780, ACHT1, AT4G23040, AT1G57790, AT1G37007, ATK4, AT4G22520, AT3G13120, AT5G41460, AT5G02980, AT1G28950, AT3G48440, AT2G21237,
NET1C, AT1G53600, LARP1c, NF-YA7, AT5G39240, AT4G29680, AT1G65690, AT5G62280, ADH1, AT4G03620, AT4G38052, MAP1C, MAC3B, CYCD2;1, AT1G17830, AT5G26840, AT2G34315, AT2G22730, AT3G26130, AT1G21530, PTAC16, BGLU18, AT1G10650, AT3G44620, AT5G11412,
ATPMEPCRB, AT5G54320, AT5G41510, AT3G18410, AT4G02690, AT4G13840, AT1G52750, BPM3, PBG1, AT3G15251, RALFL28, MSH5, ABA1, ACS11, AT3G07550, AT5G15780, ALDH3H1, AT3G60961, WRKY32, AT4G33480, AT3G03400, AT3G04855, AT3G52480, HB22, AT1G70390,
AT5G03600, AT2G36724, IGMT1, GDU3, CYP71B38, AT5G10540, DGL, NEK1, AT5G52660, PAP12, AT3G18700, AT5G37530, AT3G50720, LCR49, SWEET14, ALDH2B4, AT2G36110, LAX2, AT1G07750, AT1G43770, SIRB, AT5G01050, SAG20, HRS1, AT5G55550,
PKP-BETA1, AT2G38550, AT5G43530, AT2G37610, AT5G62830, AT5G59360, CYCD3;2, AT2G16030, AT5G03880, UGD1, AT1G47730, AT1G63295, IMPA-4, AT1G49220, AT1G69828, AT3G29785, CPK27, XLG3, AT4G00893, AT2G19060, AT1G72820, AT5G36100, FNR2, SAE2, AT1G70990,
AT2G38465, AT1G60890, AT4G21910, AT3G24760, AT2G22890, CSLG3, AMY3, AT1G44780, AT3G20557, AT4G30650, ELP1, AT2G05914, AT2G17785, AT5G46440, AT1G34575, LTI30, AT1G29110, HCEF1, AT4G17940, AUR2, AT3G45200, ATMYC1, AT1G66060, AT5G46060, AT4G31680,
TPR16, NST-K1, AT2G34170, AT3G28310, AT2G05632, AT5G60615, CP33, G4, PUP9, AT1G12960, XERICO, AT2G29340, AT5G02610, AT1G44030, GPP1, AT3G44810, SDH2-3, AT5G04810, AT5G54000, AT1G20470, AT5G40900, AT2G19780, AT4G10010, AT1G20640, AT2G23230,
AT5G03590, AT1G63600, AT5G33406, KU70, AT5G56940, RKL1, FSD1, AT2G23690, AT2G36860, AT3G46910, AT1G51915, AT1G64330, AT4G16540, AT3G50710, AT1G52347, XCP2, AT3G28715, BZIP49, AT1G32520, AT1G74150, AT3G05746, AT5G44950, AT4G05070, RKP, AT5G03030,
AT1G01490, AT1G76830, PLP1, AT3G45540, LCR50, DSS1(I), AT5G49015, AT5G63190, AAP1, SRF3, AT1G51250, AT5G66980, AT4G24060, AT1G76940, AT1G54240, AT1G02710, AT4G02370, CID5, PIN1, BPC2, AT1G09550, LSH1, AT3G06410, NIK3, THI1,
AT3G43710, AT4G12750, RanBPM, PGRL1B, SKdZeta, AT4G19112, AT5G03837, PIT1, AT3G07830, AT1G28610, AT2G36410, AT1G66870, AT5G20950, PIP5K9, EXO70H2, AT1G12500, AT2G01820, AT1G35035, AT1G60400, AT5G26270, AT5G45530, SAB, AT1G05330, AT5G41250, AT3G17225,
AT3G25233, AT2G15740, AT3G05130, AT1G26410, AT5G58520, IGMT4, MC6, RPN8A, FLS4, CUC1, ECA3, AT2G24130, AT5G43930, AT5G53990, AT1G55530, AT1G73325, NAC099, MEE34, ACT4, AT5G19130, AP19, ABCB7, AT2G10014, AT1G10652, SPDS3,
MAP65-9, MEA, AT1G44890, AT3G47840, AT1G48860, TPR12, AT4G01090, AT1G16100, CAM7, AT3G22490, AT5G25360, AT1G22630, AT1G11740, AT3G63380, AT1G06090, AT5G44495, AT1G12672, ALDH3F1, AT1G06790, AT2G02680, AT1G02770, pBRP2, AT1G26665, AT1G33420, AT3G58610,
AT2G34123, AT5G52130, NTL8, AT1G80000, NAC101, AT1G79520, AT1G21395, AT1G52343, AT1G66300, AT1G52370, AT1G79150, AT1G66910, NAP5, HSF3, AT5G15030, AT3G28040, AT2G26940, AT3G13430, OBP2, AT4G22870, AT5G43755, AT3G16310, AT5G25210, AT3G16940, VPS15,
ALDH5F1, PARP2, AT2G27385, ADL6, RABC2b, AT1G73655, EXO70H7, AT1G30350, AT5G35960, AT4G40042, AT5G56390, BBX29, HEMG2, AT2G33300, CH1, AT5G26912, AT2G43320, AT4G37380, AT3G23145, AT1G24405, RABA1e, AT2G24480, PR5, AT5G06700, AT4G29590,
AT5G63180, AT1G51320, ATRX, AT1G31540, LBD40, AT2G23093, AT1G36675, AT1G68390, AT5G50450, SVR1, AT2G36350, AT1G76640, CKS, UBC14, BEE2, AT5G38550, AT2G36470, HAM4, AT1G58110, COPT2, UNE4, AT3G19900, AT3G02630, AT2G18940, GRP9,
HCF107, AT2G30985, AT3G29410, AT1G56612, ALIS5, AT1G75800, AT1G52540, AT3G23080, AT4G16260, AT1G61590, AT3G45630, AT5G22315, SBT1.3, IMB1, IDL4, AT1G33330, AZG2, WDR5b, BIN4, AT4G22160, AT1G69760, ATGA2OX3, AT1G62070, AT3G04010, AT3G54570,
AT2G37140, SWEET4, AT1G53200, AT2G32500, ICME-LIKE2, PAP25, AT5G47310, CYP72A10, AT5G35930, AT1G07485, AT1G20910, AT5G53920, AGO10, AT2G47010, AT5G39895, MIR857, AT3G50150, ZCF61, AT4G17610, CYCB2;3, AT1G63950, AT3G51440, AAE16, TLP5, LCR36,
AT5G26617, AT4G35510, PUT4, NACA2, AT2G28510, AT4G35750, CRK3, AT5G08360, TCL2, HRGP1, ROPGEF5, HINT3, WRKY3, AT2G25450, AT1G06700, AT1G03230, SPS2F, EMB2816, CKX1, LSH9, AT1G68905, WAT1, HB-2, GK-1, CYCD4;1,
AT3G49770, ABS2, AT3G07670, SBT4.13, FC1, AT5G45220, AT3G17155, XTH20, AT3G01516, AT5G27490, C2, AT2G27180, AT3G56030, GGPS4, AT2G25730, AT5G42000, AT2G45020, AT4G25610, AT1G24250, AT2G46192, AT3G11580, AT3G56720, WLIM1, GLE1, AT1G14390,
AT1G78070, AT5G55900, AT1G13670, AT5G63952, AT3G28570, AT2G19802, AT1G21475, AT1G66310, RGP1, ATIM, CYC3B, STP14, SCE1, AT1G19960, GLR3.5, PDIL5-2, AT3G47800, ALA1, AT1G53250, SCL1, AT3G56891, AT1G04570, TEJ, AT2G15930, OEP16-3,
AT2G30660, AT2G17860, NPU, AT3G18150, CRF6, WOX10, AT5G36002, AT2G31370, CPL1, MYB110, AT1G36920, AT2G43890, AT5G08505, BBX8, ABCC3, AT4G23120, AT1G28800, AT5G37480, AT5G45320, scpl28, AT4G17860, AT5G48655, AT3G05830, AT3G59480, AT5G26673,
AT1G53180, AT3G57770, TSD2, WRKY18, ARC3, AT5G24206, MYB29, MYB68, AT2G34300, AT1G74780, AT5G46950, AT1G72852, AT3G10116, OTLD1, AT5G55856, GPAT9, AT1G70630, AT5G54400, AGD9, AT4G26230, AT4G19970, AT3G24040, CP29, AT1G03070, AT5G54480,
ISA3, AT1G20070, RAP74, APK2A, AT4G22660, AT5G45640, SUVR5, AT3G18060, TNO1, AT4G10440, AT5G60390, 5-FCL, SOBIR1, AT3G22150, TPR8, ATERDJ2A, RALFL30, PKT3, VPS54, AT3G56770, AT4G37510, AT5G39000, AT1G10280, ATOBGM, AT5G20170,
AT3G14075, FTSH6, AT3G17450, AT5G21110, AT3G01060, AT3G43420, AT4G02230, AT2G38905, AT4G19080, AT2G22145, AT3G17250, AT5G35910, FOLK, EXLA3, AT1G53039, AT5G57650, CBF2, emb1211, F3H, ALF5, LCR4, AT1G56300, AT2G36600, AT1G24040, AT4G22050,
AT4G17960, PDE329, AT3G18900, AT4G08640, RL6, AT4G11970, AT1G69825, AT2G15950, AT5G62210, AT1G77530, WRKY9, CLV1, AT3G44070, GP ALPHA 1, AT3G49950, ZFP8, CSTF64, AT3G21470, AT3G28500, CAX2, AT1G77660, AT1G60410, AT5G60260, AT3G24840, SEX4,
AtRZ-1c, PUCHI, ENODL16, GRF11, MIR169n, MIR397b, MEE51, CAT6, PATL2, TET6, SCO1, AT5G54540, AT5G49420, AT5G02670, AT2G37220, ABCB17, AT1G51920, scpl38, AT1G43140, AT4G32030, ASA2, CHR38, IAA1, BSK9, GASA1,
AT1G24580, AT4G33800, AT4G19980, CYP705A30, LCR63, XRN3, AT5G67130, GEX2, AT3G44006, AT1G12590, AT3G42970, AT4G19950, Cand3, FYD, AT1G30473, AT1G05770, MPK14, COBL8, AT1G53010, AT1G14190, AAO3, AT3G28940, AT5G40180, AT1G12340, AT2G04870,
AT1G61990, RS2Z33, AT5G46430, ckl5, CYP709B1, Prx37, AT3G17400, XYP1, AT1G51930, VLN5, AT3G20340, AT5G11610, AT5G48480, FTRA2, EMB2768, AT2G38410, ZFHD1, ABO5, AT1G66720, AT4G27745, AT5G04045, AT5G64120, LPP2, AT59, ABCB11,
HVA22J, TLP7, KIN1, AT3G59670, AT3G04440, AT3G46960, AT3G54470, AT5G55770, AT3G20015, AT1G29180, AT4G39830, AT1G19460, AT1G06990, AT4G23720, DPB, AT5G06480, AT4G16230, AT3G24332, PHT1;4, AT2G23540, CYP96A10, AT5G16453, AT2G34200, AT2G36695, AT5G02580,
AT3G01310, AT4G16000, AT1G26610, AT4G11770, AT1G12663, BBX14, AT3G53065, AT3G44935, AT4G07675, AT3G23910, HSPRO2, ACA7, AT1G49200, IAA15, SULTR3;5, AT1G07040, AT5G06990, ATA27, AT2G02700, AT2G39415, ACR1, AT2G34700, AT1G13755, SR1, AT1G33050,
SIP1;2, NTT1, TUA6, AT2G18630, UBP16, AT2G23321, AT2G28220, AT3G13433, AT5G06270, AT2G10930, AT5G65500, GulLO2, AT1G57906, AT1G28280, AT1G58055, AT1G51080, AT3G16565, NDL2, AT1G75160, AT1G22610, AT3G60910, AT5G22390, AT1G80831, AT1G30920, FLR1,
AT5G54930, AT4G19770, AT1G69610, AT3G43590, AT5G12060, CSP41A, AT4G21950, AT2G36500, ABCG10, AT4G18501, GALK, TBL16, AT4G31630, CDL1, AT5G58510, GAUT2, NF-YB4, INT3, AT3G27350, AT3G25410, OEP16-1, APC2, AT4G11350, HCF106, LEA14,
SKIP2, AT3G16580, TLP10, AT4G15460, HMGB6, RPL3B, CIP8, FIB, AT4G31320, GLP10, AT2G27660, I-2, AT2G26370, SUS4, FLP1, UGE3, AT1G57780, AT5G60800, AT1G22570, AT3G46280, AT2G45412, SFR2, GH9B17, UMAMIT8, AT5G44283,
URH1, MYC3, MBD10, LECRKA4.2, RECQL2, AT3G57440, AT4G17215, AT4G22800, AT5G63240, OXP1, AT1G23520, KEA5, AT1G20870, AT5G38130, AT2G28660, AT5G13830, MCM10, AT1G03640, AT5G23405, EDA35, EDA36, AT3G04650, AT3G56780, AT3G54730, AT4G27360,
AT4G13600, AT5G55530, MYB30, MIR169k, AT3G62000, AT1G55840, AT2G15010, AT1G76210, AT5G24680, AT3G26760, RALFL12, AT2G01300, AT5G41670, AT2G40500, CYCA1;2, AT5G04730, AT4G40020, AT3G11130, AT3G04020, AT3G13670, MTA, AT4G11000, AT4G08850, AT1G32760, AT4G26810,
AT2G43500, EXT4, HS1, AT4G19480, AT5G16500, AT5G44345, PIP, AT4G24420, AT1G26920, MTM2, AT5G54620, RPB5D, ORC3, AT5G44770, GSTU1, 3xHMG-box2, AT5G24390, bZIP, AT2G30020, AT5G12043, AT2G44030, ABCC10, CYP71B28, AT3G19520, AT1G17665,
LHCA4, AT3G29740, bHLH121, AT2G39870, FPA, AT2G30930, AT5G49280, AT4G05265, AT5G65535, AT1G80400, AT3G01202, AT5G08240, GIK, AT3G05937, NADK2, MES9, CEP1, AT4G05250, ABCG25, AT4G11300, ARASP, AT2G43470, TOM2A, AT5G53480, AT4G10730,
DGK2, Cand7, AT1G23724, AT1G10880, AT5G41680, ECIP1, AGL28, AT5G43540, PnsB2, AT5G18750, AT4G30660, NTF2A, WRKY49, AT3G57620, AT5G46730, AT2G21200, AT4G03610, AT3G06455, ACC2, AT3G51325, THO1, AT2G19730, AT5G57790, AT2G42350, AT3G20365,
GAD2, EGY1, AT1G24210, AT4G14780, AT5G18970, AT1G11630, GAMMA-VPE, AT1G80280, AT3G23330, AT5G49430, AT1G70810, AT2G18540, IPS1, AT1G25370, RUG2, PUM17, AT4G05494, OCT2, AT5G63200, AT5G05070, AT4G25980, AT4G31450, FK, AT1G11660, ATS1,
AGAL1, AT1G01730, AT1G32860, AT3G44870, AT3G53330, AT1G34360, AT2G05510, FMO GS-OX4, EMB3137, ULP1D, AT2G38180, AT2G34280, RALFL26, AT5G23550, ALE1, AT3G44171, AT5G51590, AT5G14790, AT1G70110, AT3G46380, AT1G29965, ABCG16, AT1G47280, BAS1, AT4G24330,
AT2G39725, AT1G62770, AT5G50011, HXK3, WOX7, BASS2, AT4G10112, AT3G18930, PRK5, FAD5, AT1G72540, AT1G04430, AT4G00700, AT1G30250, AT4G32375, THO5, NHD1, AT1G63810, AT3G28370, AT2G22345, AT3G44980, AT3G11800, AT3G50020, AT1G72550, ETR2,
JMJD5, AT1G26800, AT4G04925, CYCA2;4, PLA-I{beta]2, AT5G36925, CYP716A1, AT4G26990, AT2G28990, AT2G48060, XTH9, AT5G49870, CDKB1;1, PECT1, APRR4, AT3G61080, AT5G09910, AT1G04470, AT3G06480, CLE2, AT2G32710, AT1G73700, BAM3, AT3G06170, AT1G43910,
AT1G75650, AT5G51730, UGT75B2, AT5G35695, AT2G40280, NRPD2A, AT1G43666, AT5G03230, THI2.2, AT3G05327, AT1G28850, GGT4, RAP2.11, AT1G30845, AT5G02430, AT3G24614, CPSF100, CLPP6, ZAT7, NSP1, AT4G09012, UTR6, SPPL3, AT4G33540, AT5G19810,
AT3G51320, AT4G32920, RLP16, AT2G24580, ACP3, RALFL4, AT4G30380, AT1G26940, bZIP58, RUS6, AT3G13525, AT5G40140, UMAMIT43-psi, PYR1, AT3G26470, PDLP2, PRH75, AT1G29370, AT3G05500, AT1G30290, CW14, BIGYIN, AT5G01250, MIR398c, AT1G75710,
AT5G42203, AT5G02240, AT2G14290, ORA59, ABCG31, TCP17, AT4G13400, SRPK4, AT1G76970, WRKY39, AT5G10950, AT1G72480, AT1G35040, NHO1, AT1G78800, AT3G55573, AT1G52200, AT3G62080, SLO1, AT5G49760, LSH3, RHC2A, AT1G36320, TRA2, AT1G11362,
LBD25, AT3G60290, AT3G22240, AT3G33528, PDLP1, AT3G60286, ZFP2, AT3G61390, AT1G20735, CYCB2;2, AATP1, PLL1, AT2G22060, AT1G61095, AT5G61990, AT1G77520, AT2G22030, AT2G18590, AT3G11591, AT2G03932, TRZ1, AT2G28120, LPR1, AT4G04460, AT5G18510,
AT1G44940, AT2G16290, AT1G73210, AT3G11720, AT3G06980, AT1G64470, MAM1, GLR2.2, AT1G74940, AT1G45100, AT5G65445, CBF1, STY2, EB1a, AT4G12432, VTC4, AT2G38900, MCM9, SLT1, AT2G32030, AT3G26510, AT1G52870, PI-4KBETA1, NYC1, FMO1,
AT5G14080, DA1, AT1G15330, UBP3, IAMT1, AT3G28020, LDL3, IAA11, AT1G51210, AT3G28243, AT1G13190, IRX15, EXO70E2, AT5G25420, AT1G30320, AT5G27730, PGL34, EXPA24, AT1G27550, AT3G06665, AT3G05160, AT4G21323, CYN, AT1G65481, AT4G23460,
UBP15, AT5G28491, LOG8, AT1G62520, AT3G21170, AT1G72070, AT4G19925, CYP96A12, AT2G25565, GXM3, CK1, RIC7, AT1G67780, NF-YC7, HSFA3, AT4G12890, RCI2A, AT4G32378, ELF5, AT1G30240, OPT9, AT1G23680, SGP1, DAG1, AT1G47940,
AT1G78720, AT1G64610, AT4G12140, AT1G54880, PPT1, AT1G03890, AT1G04790, PNT1, AT3G44160, AT5G07842, AT1G78995, RLK1, AT3G22053, AT1G57710, AT1G62935, AT5G24610, MCT1, AT2G31005, MIRO2, AT5G05965, AT1G13360, AT4G09300, AT1G19310, IMS2, AT4G24565,
LBD26, AT5G56240, AT5G04347, CYCD6;1, AT5G51380, AT1G71980, AT3G21000, AT5G61890, AT3G20610, AT4G27657, PGR5-LIKE A, AT5G26990, NAC100, AT5G66840, EMB2777, AT5G38690, AGG2, ATI1, CPSRP54, AT2G40310, AT5G53700, AT4G17765, AT3G21950, NAS3, SULTR3;4,
AT2G37530, ABCG13, AT1G54740, PME3, AT4G29710, AT5G41614, AT5G51770, PHT3;2, GDU5, AT3G46080, AT5G42530, AT3G02250, AT4G11270, AT4G32340, GSTF9, AT1G20890, TMN6, IVD, NAC069, AT1G20300, AT4G15545, AT5G13880, EMB1895, PUB39, AT3G43180,
AT5G19500, AT3G52950, EXO70D2, AT5G43150, AT1G09920, ASL5, cwINV4, AT2G02960, AT5G44286, AT1G05340, AT4G29370, AT5G22555, ACR4, ArRABA1h, RPP27, AT1G17030, AT4G34140, IQD12, AT4G24644, PTAC17, AT2G20100, AT5G54300, AT1G49360, AT2G03260, GPX8,
NPX1, AT4G25280, AT2G20784, MNS2, AP1, AT2G28540, AT2G35880, AT5G62865, AT5G42320, AT3G02490, RPN5B, AT4G16630, AT4G05630, RANGAP2, AT5G63170, AT2G35387, AT5G61290, NIMIN1, AT2G14510, AT4G36500, AT4G21216, ROC1, AT2G25650, PLAT3, AT5G59940,
AT1G14960, AT3G58080, AT2G02720, AT1G02420, ERD3, AT5G61260, AT1G54610, AT5G47000, AT5G02811, AT1G07450, AT5G17500, TRP1, AT3G48860, rps15ab, AT5G07570, AT3G62336, TRM18, AT3G25600, PDF1.2c, AT2G16580, WR3, CYSB, AT2G30600, UGT71B6, AT2G04900,
AT5G43640, MIF2, AT5G10690, AT1G11950, AT1G54445, AT3G58310, EXO70D1, LPAT2, AT1G64295, AT4G33985, MEKK1, AT3G03440, LYK3, AT1G72010, ALDH12A1, AT3G12020, CYP71B13, AT2G47280, WIP2, AT2G41930, AT2G43660, AT5G41050, CLPP5, UBP26, AT2G24700,
EMB1241, AT3G13062, AT3G01316, AT1G21670, GSL05, AT2G44820, AT1G80720, AT5G01760, AT3G49551, NRT2.6, AT4G28181, IRE, AT5G26150, AT5MAT, GASA5, AT1G21090, FRS6, OMT1, AT1G73066, SLD1, AT3G56130, EXL2, IRX9-L, AT5G66710, AFR,
AT2G40570, AT3G02610, AIR3, AT2G43550, AT3G10460, AT5G23830, ERF9, WRKY7, AT4G29240, AT4G32110, PFK3, AT1G13810, AT2G24600, AT4G12680, AT3G28550, AT5G59330, AT1G20823, AGL102, AT2G42835, GulLO6, AT2G04500, AT1G49500, CYP71B22, CML23, POK1,
WRKY56, AT5G40500, PAA1, AT1G65280, MAF4, AT1G32090, CCR2, UBC12, MYB9, AT2G47500, XYL4, AT1G60505, AT1G68250, AT5G05830, AT2G39630, AT1G07901, WNK8, AT4G18320, AT2G43540, AT5G06490, MOS14, AT2G42460, LEA7, RK3, LCR11,
AT1G74490, AT2G46150, c-NAD-MDH1, ZFP3, AT1G17200, AT1G34070, SUC9, RLP6, AT3G59570, AT4G38820, BG3, AT5G22560, TOM1, AT1G44050, AT4G18690, MEE14, AT1G56680, AT3G60680, MYB120, AARE, LARP6c, AT5G05180, EXPA13, AT2G34010, VIN3,
AT3G19940, AT3G24670, AT1G20120, AT4G19450, HMA1, AT4G13970, AT4G19620, AT2G22905, PAB5, AT1G34042, RPA70D, CPK5, EXL4, AT5G19860, AT1G32660, AT1G74460, AT1G61350, AT2G17990, AT4G39290, BPC1, AT3G50040, AT4G19760, GMI1, AT5G24205, AT4G18650,
ETR1, AT3G10195, AT5G55132, AT2G32360, AT2G16050, AT4G26940, AT5G38810, AT1G19390, AT5G03890, scpl14, AT2G35585, GPDHC1, AT2G16360, AT3G21940, AT3G19330, AT3G15980, AT2G32470, UGT78D2, AT2G38920, AT5G04550, MSS1, ATHAL3B, AT5G63480, HAM3, LEJ1,
emb2394, AT1G18830, AT3G30380, AT3G55640, AT5G27280, AT5G57150, ISU2, AT5G18130, AT3G22910, CYP81D11, AT4G02840, SK8, ROPGEF3, ADT5, AT3G21380, AT1G35420, AT3G27325, GRIK1, PLDP1, AT5G01215, AT3G22430, AT4G00940, AT5G06560, AT5G16486, UBP1A,
EHD1, AT5G48900, AT3G06070, UKL3, AT1G31690, AT3G20555, APT2, AT4G21620, AT4G01030, AT5G65040, AT1G26430, AT1G76840, SULTR3;1, PGP10, AT4G00880, BCA6, CHR5, AT1G59790, AT1G16630, MEE62, AT3G02315, MAMI, KNAT5, AT3G26855, AT1G11810,
RBP45B, AT4G39675, AT1G35510, AT5G35610, SCRL27, APG8A, AT1G75200, MLO14, AT2G16620, AT5G59500, QWRF2, ARF17, DRP3B, FEI2, PHE1, RPK1, SCL30A, BZO1, AT1G13410, SWEET9, AT1G23700, AT3G16850, AGL50, LBD7, AT1G10657,
AT1G76670, ASL15, UGT71C5, GSTU10, AT3G14820, DREB19, AT5G12900, COBL10, AT5G35753, RIC3, AT3G14172, SDH2-1, CYP76C3, AT2G20070, ERS2, AT5G51790, AT1G07135, AT5G12280, AT2G21340, AT3G21755, AT5G41992, AT5G58005, AT2G39750, AT1G23160, LIL3:2,
AT5G14940, AT3G45710, AT5G27950, AT4G16765, EIF2, AT5G53490, AT1G27595, AT3G03272, AT1G70380, AT1G30830, AT1G60610, AT1G49560, DEG8, AT1G51350, AT5G05800, MYB96, IAA32, PLE, AT1G68730, NAC3, AT5G35688, AT3G25597, BRD4, ckl7, RLP54,
AT4G14020, AT2G16220, AT4G39190, GLTP2, AMI1, AT5G64090, AT1G12070, AT5G43020, FT, AT3G43750, AT5G41740, AT5G37473, AT5G27889, OBP4, AT5G52975, LHB1B1, MAPKKK15, AT5G58830, AT3G27425, AT5G02615, PRE5, AT3G53680, AT3G16432, AT1G29070, SCRL6,
AT2G32210, AT5G56368, AT2G04675, AT2G02870, BLH3, FTSZ1-1, AT1G12170, AT4G28180, OFP5, PDF1.4, MAPR4, AT1G36060, AT5G57625, AT5G24450, IDD12, SEC1A, CYP705A18, ABF4, AT5G23240, AT3G22961, AT5G14480, AT2G30220, PDCB4, KT1, BTS,
AT2G20330, AT1G31710, AT5G39580, AT1G24420, AT5G53610, PAP6, AT5G36130, AT2G31432, AT3G28321, CLE8, AT1G50000, AT1G69572, AT3G47920, AT2G07200, AT1G28080, AT3G59110, AT2G24420, AT1G73602, HHP2, AT3G19000, MAP70-1, AT5G46720, AT2G41200, AT5G25270, SPX1,
AT1G30280, AT5G49525, ATG12A, AT1G48990, AT1G13130, AT4G35720, WAVH1, AT1G02620, PGM, AT5G52960, ECT4, CPK4, AT1G62270, WRKY14, CRK34, AT1G17310, NF-YC5, FPF1, AT3G12965, AT3G08020, AT1G19650, NOGC1, scpl48, ACA6, AT5G35698,
AT2G37478, AT1G33370, AT4G27885, AT1G66860, EXPA16, ENGase85B, AT1G10410, SBT3.5, MMZ3, EDA21, AT5G05670, AT5G35405, MPK12, AT1G79010, AFH14, AT2G27780, AT5G43230, AT3G50695, AG, AT1G77746, ACT9, AT3G60150, AT1G07990, LHT1, AT4G03590,
AT4G29630, AT3G48185, PRB1, PAB1, GRF1, CLE26, AT1G15770, AT1G49290, MEE16, AT3G50808, AT1G57980, AT5G62290, AT3G15570, AT2G24834, AT5G53045, AT2G12190, AT1G68030, AT5G15750, AT1G76280, TUA5, G3Pp5, AT3G45093, AT1G22200, SUVH3, AT5G50930,
BPM6, AT5G05820, AT5G46600, HOS3-1, AT2G46060, AT2G41870, AT1G06620, CAB1, SRT1, AT2G39020, AT3G05600, TEL2, AT5G28220, MET1, AT2G16365, PCN, AT3G10190, AT1G72900, AT2G25950, AT4G33070, AT3G29330, AT1G52950, AT5G27495, OASC, AT4G32924,
AT2G20465, AT1G30430, AT4G12405, AT1G32190, AT3G56330, AT4G26820, AT2G20725, AT1G76140, ckl8, RS40, AT1G20600, AT5G28690, AT4G12360, MGT9, AT3G55890, AT4G22214, KPHMT1, BT1, PUX4, AT1G22330, AT3G09850, AT4G31248, PROPEP3, AT3G58390, AT4G36550,
AT4G08370, AT3G19910, AT1G35617, AT3G08790, AT1G48598, AT4G08875, AT3G17550, AT1G09730, AT4G05071, VTC5, AT5G45780, AT4G02030, TOR, SLAH4, AT5G64590, AT5G11325, GAUT15, MSBP1, AT2G46560, AT2G47870, FRS10, AT1G66045, HIPP22, AT5G22080, AT5G44150,
AT2G43445, AT3G19430, AT1G78250, AT3G59180, AT3G30540, AT2G41910, AT4G36268, XPL1, AT5G37570, COR47, UGT74F1, AT1G21928, HIPP21, TAFII15, GRF6, MIOX2, AT2G28240, AT5G35510, AT1G35150, AT5G22470, AT5G07135, AT5G40348, AT2G42425, EXPB1, AT3G19055,
WRKY54, AT1G73980, EXPA25, AT2G31410, PPI1, AT2G28810, UBC30, GA3, AT3G14855, AT3G53930, AT1G16940, ALMT9, AT1G29520, QUL2, SnRK1.3, SEN2, AT1G55950, SLK1, AT1G08110, AT1G72190, NAC058, AT4G10330, AT3G30345, AT1G49490, AT3G07640,
AT5G38520, AT2G19050, AT2G40270, AT4G26660, AT1G57700, ECT9, AT5G49900, AT1G61170, AT5G40790, AT3G22180, MIA40, AT4G39780, AT2G42490, NPQ1, AT3G19515, RIP4, AT2G37470, ABCG12, emb1644, RPB5C, AT4G03160, SCL30, AT2G18560, RER1, SWEET10,
AT3G15115, AHP2, AT5G36260, PAP10, AT5G18540, AT5G04420, SPX4, AT2G03470, AT4G35270, AT5G42405, ERF13, AT1G66235, AT1G58060, AT5G46013, AT3G55720, AT5G53940, AT4G28100, AGD2, AT5G37470, AT3G42148, AT5G14410, AT1G27540, AT2G23160, AT1G68040, DIC2,
IAA6, AT5G53150, AT1G73350, FAMT, AT5G50012, AT4G10190, GGPS1, AGL36, AT5G52940, AT3G63006, LCV2, APL, A/N-InvF, AT2G02490, AT3G47160, AT1G70040, AT3G20380, GSTU4, LPR2, AT1G28310, MAP65-4, AT1G48510, AT4G28811, AT4G09110, AT4G32475,
AT4G23520, AT2G01080, AT5G45850, AT1G08800, AT5G45630, AGP22, HA11, AT3G43833, AT3G17998, SK 11, AT3G27870, AT5G04750, BRCC36A, AT1G12760, AT1G28135, AT1G67360, MYB57, LUG, HA7, WIN1, AT1G62310, AT1G18980, AT3G50230, AT1G16020, AT3G10780,
AT5G01890, AT5G47290, AT4G38760, GRF7, 4CL3, AT5G16430, AT1G21866, AT4G38890, AT4G25330, GlcNAc1pUT1, NAC007, AT2G39540, AT2G18310, AT5G39250, AT1G72090, BGAL15, AT4G24410, CDC48, EDA6, ATFP8, AT1G13390, emb1220, BBX17, AT1G72340, WRKY21,
AT1G74620, AT2G21210, FRK1, AT3G12977, AT5G27370, AT1G21810, AT5G14700, FAP1, AT5G03220, PRA7, CM3, AT5G43710, LOX6, MLO12, GulLO5, AT2G25355, ALAAT2, ALMT6, AT3G56250, IGMT5, AT1G34160, AT4G12065, AT5G25630, PORB, AT2G33410,
AT5G64880, BT4, AT2G43880, ABCF5, AT1G44191, AT3G48510, TPS03, AT3G08610, AT4G17998, LOL1, MIOX1, ATCSLA15, MGD1, AT5G62840, AT3G43490, AT4G11911, AT1G11765, ROC4, PLP3a, AT1G80620, AT3G48745, AT1G33170, MYB78, PUP3, AT5G15010,
AT5G32613, AT1G08035, AT1G80450, AT5G07850, AT1G49475, GA20OX5, AT1G09176, AT5G22870, AT1G52360, AT2G40400, CSD2, AT3G14750, AT3G49350, AT1G06610, RSH3, ROF1, TBL14, AT5G43550, SQE3, AT3G22440, AT1G28870, BHLH32, COW1, cpHsc70-2, LAS,
AT1G04150, HB21, ERD6, BNQ2, AT1G31370, AT3G28270, AT1G11640, PE11, AT2G21420, AT5G37475, JAZ1, NSH5, AT4G05310, AT1G57540, SAG29, AT3G24093, AT5G47090, AT1G52470, OXS2, 3BETAHSD/D1, FDH, PP2-A12, AT1G11090, MST1, HB5,
AT2G13623, SHA1, LUL3, TZP, AT1G37162, AT5G54067, MKK10, AT3G28880, AT5G02640, AT1G07440, AT5G47390, AT5G22580, AT5G38620, AT2G26240, AT1G47300, AT1G35614, AT4G31330, AT3G49520, AT1G63105, AT5G47180, AT2G16225, AT4G00590, AT4G31880, ENODL19, AT3G62320,
AT1G71360, CSLA02, SNL5, UBP1B, AT2G22370, AT1G58050, AT1G11145, AT1G31835, COR27, RTFL11, AT2G40760, AT5G33355, TFL1, RL3, PAP17, AT3G27906, AT4G36590, AT3G51500, AT3G07760, HCD1, AT5G53592, AT3G16510, AT5G59000, ABI2, AT5G46520,
CIPK1
